GOBP_TYPE_B_PANCREATIC_CELL_APOPTOTIC_PROCESS
Homo sapiens, MSigDB 2026.2.Hs, GO biological process

type B pancreatic cell apoptotic process

Exact source: GO:0097050

Members (11):
CAPN10, CARTPT, CAST, EIF2S1, IL6, ISL1, NEUROD1, RYR2, SRSF6, TCF7L2, WFS1
